Transcription factor: OTX2 (orthodenticle homeobox 2)
Species: Homo sapiens
Database: ChEA3, ARCHS4 co-expression library
Content: the 300 genes whose expression follows the factor's most closely across public RNA-seq samples

Co-expressed genes (300):
TRIM77, WEE2, GDF9, ZNF840P, NLRP9, ACTL8, OOSP2, TUBB8P7, OOEP, BTG4, TRIM77BP, ACCSL, NLRP13, CFAP58, TUBB8B, NLRP4, TUBB8P10, EBLN1, DPPA5, TUBB8, REC114, KPNA7, TUBB7P, DLGAP5, PTTG1,
DPPA3, H1-1, TUBB8P9, TUBBP5, BCL2L10, GEMIN5, EIF4A3P1, HNRNPA1P8, IZUMO1R, PADI6, BOD1, SSU72L3, NLRP11, NCAPD2P1, DNMT1, TPRXL, ZP2, DPPA3P2, ZP4, FAM220A, OR8G5, PCP4L1, ZAR1L, PAIP1, ABCC6P1,
TUBB8P4, TUBB8P6, IGHEP1, BMP15, PROSER1, ARMC2, FIGLA, FAM13A, OOSP1, NEUROD4, ZNF215, ADAD1, AURKA, SH2D4A, UNC13C, SPDYC, SUPT20HL2, TUBB8P8, ZC2HC1B, ZAR1, TCL1A, GNB3, CDK7, HSF2BP, HPF1,
VSX2, NLRP5, ZIC3, RPL23AP68, CDH2, KHDC3L, PABPN1L, UHRF1, GTF2A1L, RORB, GRPR, TECTA, SASS6, USP2, SVOPL, OR1N1, ZP3, SPDL1, TMSB15A, GABRR3, FAM228A, ZIC2, MKRN6P, SOHLH2, SLC6A5,
DCDC2, CHEK1, SALL4, ESCO2, CUL5, ALG1L15P, PDE8B, GPR39, RBMX2, CYP2C60P, IWS1, OR2T4, FUCA1P1, GNA14, PKD1L3, OR2M3, SKP2, FEZF1, MOS, NANOS1, FZD3, RNF34, MTCO1P43, H1-8, LAPTM4B,
CCDC25, IL17RD, OR51A8P, UBE2Q2, SOX2, IPO8, CCNB3, NODAL, PCNA, ZNF571, ZSWIM3, TUBB8P11, SALL2, GSC, CER1, MAD2L1, FZD7, HNRNPA1, ZNF738, SUMO2, CYP26A1, SAXO1, SDK2, CRIPTO, IQUB,
NR6A1, CNTNAP2, CNBD1, SLC38A8, FZD5, ASS1P11, TENT4A, ILDR2, ARB2BP, NAA11, CCNYL1, RCVRN, IMPG2, HMGB3, DEPDC7, SINHCAF, RNF38, CDHR1, ZNF155, GINS2, RIIAD1, COL4A6, CCDC27, JARID2, RBBP4,
CCKBR, ZIC5, RHOBTB3, MIXL1, TCEAL9, CSRP2, PDC, CKS1B, LMX1A, PCBP4, ACVR2B, RSPO2, RBM46, ESRP1, SNRPE, ZIC4, TAFA4, NLRP8, TMSB15B, IGF2BP3, MFAP2, KCNK9, CLK3P2, TDRD1, BEX3,
CACHD1, DNAI7, CECR2, TPBG, ZNF618, RBPMS2, SLC6A21P, TLE6, CCNG1, MICAL2, MTF2, PHEX, SKIDA1, PARL, PTPN13, TMEM14B, CCDC81, ENAH, SRP9, RPS27, SKOR1, RPL41, ZNF521, CCDC15, ZNF280C,
H2AZ1, H3-3A, GLYATL3, OR1E2, IDH1, GNAT2, MIS18A, MSRA, AURKC, MRPL22, GPR37, TCF7L1, FAM222B, DLK1, SERHL2, CCNJ, SNRPF, PDE6C, SOX21, CCNB2, TULP3, PLSCR2, TMEM74, TRMT44, KIF4A,
LEFTY2, PNLDC1, CCNB1, TBCA, ZNF281, PRPF40A, MAK, HDAC2, RPL9, RAX, ASF1A, BMP6, DCDC2C, SERINC5, LGR4, GULP1, C13orf42, CENPS-CORT, RPL31, HIC2, CHD7, PLEK2, LRRN1, POLB, CKS2,
NLRP2, ZNF532, USP44, RCN2, MTMR3, FKBP3, DMRTA1, RADIL, PDCL3, NRL, CNNM2, CCDC77, MORF4L1, SLC16A1, TBPL1, SALL3, EIF4E1B, HENMT1, CHCHD3, ZNF608, FGF17, FOXO1B, HYLS1, PSIP1, MTATP8P2
